Familial eosinophilia
Homo sapiens, Enrichr library Rare Diseases AutoRIF ARCHS4 Predictions

Set type: genes associated with a disease
Resource: https://amp.pharm.mssm.edu/geneshot/

Genes (200):
ACP5, ADA2, ADAM8, ADCY7, AIF1, AKNA, ALOX5, AMPD3, AOAH, APBB1IP, APOBR, ARAP1, ARHGAP27, ARHGAP30, ARHGAP4, ARHGAP45, ARHGAP9, ARHGEF1, ARPC1B, ARRB2, BCL3, C1QA, C1QC, C3AR1, C5AR1,
CAPG, CCDC88B, CCR1, CD163, CD180, CD37, CD53, CD68, CD84, CH507-9B2.1, CMKLR1, CORO1A, CORO7, CSF1R, CSK, CTSH, CTSS, CTSZ, CYBA, CYBB, CYTH1, CYTH4, DENND1C, DENND4B, DOCK2,
DOCK8, DOK3, DPEP2, EFHD2, EHBP1L1, EMILIN2, EVI2A, FAM53B, FAM78A, FCER1G, FCGR2B, FCGRT, FERMT3, FGD2, FGR, FMNL1, GAS7, GMIP, GNAI2, GPSM3, GRB2, GRK2, GRN, HCK, HCLS1,
HK3, HLA-A, HLA-B, HLA-DMB, HLA-DRB1, HLA-E, IFI30, IKZF1, IL10RA, IL17RA, IL4R, IRF5, ITGAM, ITGAX, KCNAB2, KLF13, LAPTM5, LCP1, LGALS9, LILRA6, LILRB1, LILRB2, LILRB3, LILRB4, LRCH4,
LRRC25, LSP1, LYN, MAN2B1, MGAT1, MMP9, MOB3A, MPEG1, MYO1F, MYO1G, MYO9B, NCF1, NCF1B, NCF1C, NCF2, NCF4, NCKAP1L, NFAM1, NINJ1, NLRC5, NOD2, NPL, NRROS, OGFR, OSCAR,
PARVG, PIK3AP1, PIK3CD, PIK3R5, PILRA, PLCB2, PLEKHM2, PLEKHO1, PLEKHO2, PPM1M, PPP1R16B, PPP1R18, PPP1R9B, PRKCD, PSAP, PSTPIP1, PTAFR, PTK2B, PTPN6, RAC2, RAPGEF1, RASAL3, RASGRP2, RASSF2, RASSF5,
RELB, RELT, RHOG, RIN3, RNASE1, RNF166, RPS6KA1, RUNX3, SASH3, SELPLG, SH3BP1, SHKBP1, SIGLEC1, SIGLEC9, SIPA1, SIRPA, SLC11A1, SLC15A3, SLC43A2, SMAP2, SPI1, STAB1, STAT6, STXBP2, SUN2,
SYK, TBXAS1, TCIRG1, TFEB, TGFB1, THEMIS2, TLR2, TMC6, TMC8, TNFRSF14, TNFRSF1B, TNFSF13, TOM1, TRPM2, TYK2, TYMP, TYROBP, UNC93B1, USF2, VASP, VAV1, VSIG4, VSIR, WAS, WIPF1
